PMC3233666__F1
Homo sapiens, Harmonizome dataset PFOCR Pathway Figure Associations 2024

Adaptation of endothelial cells to inflammatory stimuli and hypoxia (Pathway Figure Optical Character Recognition, )

Study: PMC3233666
Link: https://pfocr.wikipathways.org/figures/PMC3233666__F1.html
Set type: pathway
Association: protein-pathway associations extracted from figures in published literature
Measurement: association by literature curation

Genes (8):
- CXCR4 (C-X-C motif chemokine receptor 4)
- HIF1A (hypoxia inducible factor 1 subunit alpha)
- ICAM1 (intercellular adhesion molecule 1)
- RELB (RELB proto-oncogene, NF-kB subunit)
- TLR4 (toll like receptor 4)
- TRAF3 (TNF receptor associated factor 3)
- VCAM1 (vascular cell adhesion molecule 1)
- VHL (von Hippel-Lindau tumor suppressor)
